TSEN15 (Homo sapiens): relations recorded in curated interaction databases

TSEN15 interacts with AASDHPPT (BioGRID) [PMID 33961781]; AGMAT (BioGRID) [PMID 33961781]; AIF1L (IntAct/BioGRID) [PMID 32296183]; ARID5A (IntAct/BioGRID) [PMID 32296183]; ASB12 (IntAct/BioGRID) [PMID 32296183]; CCDC33 (BioGRID) [PMID 32296183]; CCT2 (HPRD) [PMID 15109492]; CFH (BioGRID) [PMID 34943047]; CLP1 (IntAct/BioGRID) [PMID 15109492, 28514442, 33961781]; DDIT4L (IntAct/BioGRID) [PMID 32296183]; DECR2 (BioGRID) [PMID 33961781]; DNAAF6 (IntAct/BioGRID) [PMID 32296183]; ENKD1 (IntAct/BioGRID) [PMID 32296183]; ERBB2 (IntAct/BioGRID) [PMID 31980649]; EXOSC4 (BIND/IntAct/BioGRID) [PMID 15231747]; GORASP2 (IntAct/BioGRID) [PMID 32296183]; HEXIM1 (HPRD) [PMID 15109492]; HNRNPL (BioGRID) [PMID 28611215]; HSF2BP (IntAct/BioGRID) [PMID 32296183]; IKZF3 (IntAct/BioGRID) [PMID 32296183]; INCA1 (IntAct/BioGRID) [PMID 32296183]; KLHL14 (BioGRID) [PMID 33961781]; LAMTOR5 (BioGRID) [PMID 33961781]; LMNB2 (BioGRID) [PMID 33961781]; LMO2 (IntAct/BioGRID) [PMID 32296183].
TSEN15 interacts with LMO4 (IntAct/BioGRID/HPRD) [PMID 15231748]; LRIF1 (IntAct/BioGRID) [PMID 32296183]; MEI4 (IntAct/BioGRID) [PMID 32296183]; MELTF (BioGRID) [PMID 33961781]; MINK1 (IntAct/BioGRID) [PMID 28514442, 33961781]; MIPOL1 (IntAct/BioGRID) [PMID 32296183]; MSMB (BioGRID) [PMID 33961781]; NAGPA (BioGRID) [PMID 33961781]; NBPF3 (IntAct/BioGRID) [PMID 16189514]; NRBP1 (BioGRID) [PMID 33961781]; PAEP (BioGRID) [PMID 33961781]; PARP2 (HPRD) [PMID 15109492]; PBX4 (IntAct/BioGRID) [PMID 32296183]; PHOSPHO2 (IntAct/BioGRID) [PMID 32296183]; PLB1 (IntAct/BioGRID) [PMID 32296183]; POLR2G (IntAct/BioGRID) [PMID 32296183]; POU6F2 (IntAct/BioGRID) [PMID 32296183]; PRR3 (BioGRID) [PMID 33961781]; PSMC3 (IntAct/BioGRID) [PMID 26186194, 28514442, 33961781]; RAB15 (BioGRID) [PMID 33961781]; RANGRF (IntAct/BioGRID) [PMID 28514442, 33961781]; RASL10A (HPRD) [PMID 16189514]; REL (IntAct/BioGRID) [PMID 32296183]; TASOR2 (IntAct/BioGRID) [PMID 32296183]; TEPSIN (IntAct/BioGRID) [PMID 32296183].
TSEN15 interacts with TLE5 (IntAct/BioGRID) [PMID 32296183]; TSEN2 (IntAct/BioGRID) [PMID 15109492, 28514442, 33961781]; TSEN34 (IntAct/BioGRID) [PMID 15109492, 28514442, 33961781]; TSEN54 (IntAct/BioGRID/HPRD) [PMID 15109492, 28514442, 33961781]; TSSK2 (IntAct/BioGRID) [PMID 32296183]; TULP4 (BioGRID) [PMID 33961781]; USP54 (IntAct/BioGRID) [PMID 32296183]; USP7 (IntAct/BioGRID) [PMID 28514442, 33961781]; VCPIP1 (BioGRID) [PMID 33961781]; ZMAT2 (IntAct/BioGRID) [PMID 32296183]; ZNF215 (BioGRID) [PMID 33961781]; ZNF554 (IntAct/BioGRID) [PMID 32296183]; ZNF620 (IntAct/BioGRID) [PMID 32296183].
TSEN15 is in a complex with CLP1 (IntAct/CORUM) [PMID 14681455, 15109492, 17495927, 24766809, 34584079]; TSEN2 (IntAct/CORUM) [PMID 14681455, 15109492, 17495927, 24766809, 34584079]; TSEN34 (IntAct/CORUM) [PMID 14681455, 15109492, 17495927, 24766809, 34584079]; TSEN54 (IntAct/CORUM) [PMID 14681455, 15109492, 17495927, 24766809, 34584079].